Organism: Homo sapiens
Source: Harmonizome dataset CCLE Cell Line Gene Expression Profiles
Set type: cell line
Association: gene-cell line associations by differential expression of gene across cell lines
Measurement: gene expression by microarray

High expression (375):
GUCA2A, TCP11, SOX30, PCSK7, RAB5B, SPNS2, SEMA4G, PPP1R14D, CYP3A4, MISP, VILL, CHST5, PPBP, MUC2, GGT6, CLOCK, ERVMER34-1, REG3A, CCNP, TJP3, GOLT1A, NAT2, SLC44A4, REN, TSNARE1,
CEACAM7, PPARD, EFCAB14, SPRR3, FAM3D, LAD1, SLC35E4, SLC6A20, LPAR5, DKK4, DIO3OS, CALCOCO1, SULT2B1, SIRT6, TSPAN1, GRHL3, SLC26A3, TMPRSS2, ALPK3, MAPK3, SPRR2A, ABHD2, B3GNT8, PF4, ACADS,
IGFL2, FUT3, KLK1, IL33, GDPD3, LY6G6D, CYP2B6, CAPN5, B3GNT3, COPZ1, CEACAM5, OAS1, KCNQ1, NOX1, CDH17, HMGCS2, USH1C, SLC2A1, TMEM45B, GPR15LG, TM4SF20, MYH14, TMEM92, USP30, SLC52A3,
IL22RA1, CLDN3, TMED6, B3GALT5, ZMYND15, LY6G6C, PLCD3, LRATD1, SMAGP, RABL6, WFDC12, BTNL3, CDC42EP5, SLC37A1, FOXRED2, VPS37B, LRRC75A, CST5, TMBIM6, MAPKAPK5, RETNLB, SORBS2, SPRR2C, DGAT1, ACSL5,
TNNC1, ATP10B, CANT1, SLCO2B1, CDX1, SUCLA2, CHST4, EPS8L3, SLC22A11, SPRR1A, STYXL2, RNF186, AQP7, SPPL3, CCDC51, CYP2J2, FAT1, PRRG2, SPRYD4, HSD17B4, BCL2L15, GUCY2C, PCK1, TSPAN8, SLC8B1,
ST14, LRRC19, STAT6, COL6A6, SOX9, PRSS3, CEACAM1, BEST4, ISX, CDX2, MYO7B, HEPH, PLEKHM1, MYH7B, CNTD1, PYM1, MUC13, TMEM106B, SPRYD3, ZDHHC3, EVPL, PRSS1, TFF2, CLDN4, SLC12A2,
EFCC1, TMEM54, TNFSF9, ROCK2, SERPINB5, ADAP1, NDUFA9, MOGAT3, SPINK1, DEFA5, CLRN3, EPB41L2, DIO3, TFF3, RNF10, PRKAB1, GPA33, ADCY6, SLC67A1, SACK1F, PREP, ETHE1, RAB11FIP1, IL23A, SPHK2,
BLOC1S1, ABCA17P, OSBP, CYP4F12, FFAR4, GIPC1, FA2H, RTCB, GCNT3, ABHD17C, KLHL35, PAFAH2, ANKFN1, SHROOM3, KIF13B, HECTD3, OR51E1, LLGL2, UGT2B15, CRYL1, ATP6V1C2, FABP1, XKRX, VIL1, SLC28A3,
CPNE9, MAPRE3, CYP2S1, LOC730102, WFS1, GPD1, CIDEC, EPS8L1, GPR35, PRDM4, ALPG, TMEM125, PTPRR, TST, LAMP1, MYO5B, DOK4, GMDS, CTSE, TMEM53, SEMG1, SYNGR2, CAB39L, CAPN1, MEP1A,
SPRING1, HSD3B1, CGN, GLS2, SLC16A5, ARHGAP27, ADRA2A, CCR9, PKP2, STAP2, KLK3, PTCHD4, CYSTM1, MYH15, ANXA9, PLEKHG6, UTS2R, TRAF7, PRSS8, IL37, CLIC5, SUOX, PTPN3, ACOT11, TMEM185B,
MUC17, RHOF, PRSS3P2, MGST2, GLB1L2, OVOL1, EFNB1, DNAJC15, MVP, ITPR3, CXCL16, CHADL, EGFLAM-AS2, LOC400940, PHGR1, LGALS4, SRL, FAIM2, ITIH6, ANTKMT, CES2, GALE, CA13, CEACAM6, MYO1D,
C3orf85, SFTA2, IHH, REG4, MSLN, RPS6KA1, SLC1A7, LINC00526, MLEC, CDHR5, PDCD6IP, UBE3B, COL19A1, CEL, HHLA2, PPP1R36, PLBD1, FUT6, SLC5A9, MCRS1, PGAM5, ERN2, APOBEC1, ARHGAP32, DNM2,
LIMA1, LMTK3, ANKRD22, PDXK, PIGR, GNE, TLNRD1, TMBIM1, OBSCN, LMBR1L, ATP6V0C, GCN1, SULT1B1, NKD1, BMP4, PRR5L, BAZ2A, NECAP1, UPK2, PADI1, RAB20, MUC12, ST6GALNAC1, C1orf105, INO80C,
TM4SF5, KRT75, SPATA18, ACSS2, LINC03040, SLC51A, CLDN7, UBE2NL, FDXR, PTPRU, IL1RN, BTNL8, AKAP19, TMT1B, SI, VDR, SP6, C9orf152, C15orf62, CDKN1A, PIP5K1B, C4BPA, SAXO5, CALML4, FOXA3,
OSBPL7, TIGAR, PPM1H, PIP4K2C, NR1I2, TRABD2A, ALDH2, MYO1A, PRAG1, TTC38, KRT20, IL20RA, DUSP18, TM9SF2, RANBP3L, SIAE, PRAP1, CLIC1, MYL2, AXDND1, ADIPOR2, KLK12, GSKIP, DPEP1, L1TD1

Low expression (241):
EMC4 RPL32P3 ZNF830 SIRT5 RTP1 CBX6 S100PBP SEPTIN7P2 HESX1 PHF20 ZNF419 SPINDOC TRIM23 RP9 RAB24 LOC100131564 MYO9A ZBED8L CEP295 CLTC-IT1 TYW2 TRPC4 ZMYM4 RIT1 PGBD4
C5orf34 FAM13B DBF4B DMRT3 PIP5K1A INSL5 ZNF594 PAXBP1-AS1 HAPLN1 TRIM52 TOGARAM1 MGA ASAP1 ZNF749 MAP3K3 TTC14 CPLANE1 PURB MTBP CCDC18 TNRC6A ZNF548 EBI3 DMTF1 SPACA1
ASAP1-IT1 HYCC1 ZNF268 ZBTB8B POLG2 MTERF1 CCHCR1 NKTR HTN3 FNBP1 SNAPC1 SLC25A36 ZNF776 NPFFR2 CFAP54 LAT REV1 ZEB1-AS1 CCP110 FAM220A NPHP3 ZNF14 FBXO44 ARSK AHSA2P
HNRNPA2B1 IFT122 DNAJC27 SOX12 ZNF639 ACP4 ZNF512B PTBP2 DKFZp434L192 L3HYPDH CASP8AP2 GEN1 CSGALNACT2 PNISR PHTF2 CSPP1 ZNF701 QSER1 SOAT1 ZNF551 DYNC1H1 SLC15A4 CENPL CROCCP2 SGTB
XRCC2 AHCTF1 DDX59 TFAP2E SENP5 IRX2 TPR BNIP2 NEK1 ZNF426 ZBED8 ZNF544 PABPC1L ZFYVE9 ZNF767P SPDL1 KCTD7 ETAA1 ZNF669 LUC7L3 ZNF586 ZNF614 IL12RB2 ATRX GON4L
ASB3 KLRA1P NEFH WDR53 ZNF350 TAGLN3 ADGRE1 C5AR2 SENP7 GPR22 MOCS3 LOC100505549 MALAT1 SUPT4H1 STK32C LOC100132356 CEP19 LOC100506844 LOC100507557 ST20 ADAM33 MBD4 RIF1 ZNF875 SUGP2
TAF7 PSMC3IP TBC1D31 FANCB EBLN2 IFT80 PIKFYVE POPDC1-AS1 TLL1 ALG10B SH2D6 TRIM37 FKBP1B BPIFB4 MASTL TOPBP1 PPIG RSKR CLK4 KPNB1 FAM161A CCDC160 EXO5 TAF1A HAUS3
EMSY ZNF383 TAF2 LOC642852 TCEA2 SMC3 ZNF281 SLC2A4RG CCDC142 DSN1 ZSCAN21 ZNF304 FAM209A ZNF155 ZGRF1 LINC00619 EID2B TEX14 PNN FBXO9 HECTD1 SLC30A2 CCDC140 BCAS4 TARDBP
CEP152 C2orf80 NFIC LOC100506374 NUF2 DEGS1 ZNF611 ZNF684 POLN SYNJ1 PRPS1 ZBTB35 ASPM ZNF234 MTNAP1 JADE1 P3H1 TTC7B THOC1 INPP5E CRAMP1 GPATCH11 COIL NR3C1 CTDSPL2
RBMS1 USP1 PIGX ZNF200 TRPC2 RFX4 RGS19 CENPQ TBC1D9 RHBDL3 TBX22 RSF1 KRABD4 PILRB SGO2 RBM12B

Set: CL40
cell line derived from large_intestine (Cancer Cell Line Encyclopedia)
